Elba1 (Early boundary activity 1)
Drosophila melanogaster, TransmiR v3, ChIP-seq

Level 1: binding at a predicted promoter (45):
dme-mir-1005, dme-mir-1006, dme-mir-1010, dme-mir-1012, dme-mir-1013, dme-mir-1016, dme-mir-10404, dme-mir-11, dme-mir-11182, dme-mir-12, dme-mir-184, dme-mir-2494, dme-mir-2498, dme-mir-276b, dme-mir-279, dme-mir-281-1, dme-mir-281-2, dme-mir-283, dme-mir-2b-1, dme-mir-304, dme-mir-310, dme-mir-311, dme-mir-312, dme-mir-313, dme-mir-3641,
dme-mir-4943, dme-mir-4958, dme-mir-4960, dme-mir-4962, dme-mir-4964, dme-mir-4968, dme-mir-4975, dme-mir-7, dme-mir-87, dme-mir-9371, dme-mir-9372, dme-mir-9374, dme-mir-9384, dme-mir-970, dme-mir-991, dme-mir-992, dme-mir-996, dme-mir-998, dme-mir-9a, dme-mir-iab-8
